Gene set: regulation of intracellular protein transport (GO:0033157)
Species: Drosophila melanogaster
Database: FlyEnrichr library GO Biological Process 2018
Set type: genes annotated to a Gene Ontology biological process

Genes (13):
- Apc (APC-like)
- Arl1 (ADP ribosylation factor-like 1)
- crb (crumbs)
- dco (discs overgrown)
- emb (embargoed)
- Mgtor (Megator)
- Ranbp21 (Ranbp21)
- sgg (shaggy)
- tim (timeless)
- Tnpo (Transportin)
- Ttd14 (TRPL translocation defect 14)
- upd1 (unpaired 1)
- wls (wntless)
